Gene-disease associations from all sources, text mining included, DisGeNET
Organism: Homo sapiens

Nervous System Diseases, Parasympathetic: ECE1
Nervous System Diseases, Sympathetic: ECE1
Nervous system--Degeneration: FXN, GFAP, LY6E, ATXN2
Nestor Guillermo progeria syndrome: BANF1
Neural Glioblastoma: EGF
Neural tissue tumors: FLCN
Neural tube--Abnormalities: TP53
Neuralgia-Neuritis, Sciatic Nerve: CALCA, RARA, RARB, RXRA
Neuralgic Amyotrophy: SEPTIN9, IK
Neurally mediated syncope: RGS2, SCN5A
Neuraminidase 1 deficiency: NEU1, GLB1, CTSA
Neurasthenia: KRT7, TAL1, SCLY
Neuro-degenerative disease: APOE
Neurocirculatory Asthenia: SLC6A2
Neurocognitive deficit: IDS
Neurocutaneous melanosis: NRAS
Neurodegeneration due to 3-hydroxyisobutyryl coenzyme A hydrolase deficiency: HIBCH
Neuroendocrine carcinoma, metastatic: KRT20, C17orf97
Neuroendocrine cervical carcinoma: CD99, PIK3CA, PIK3CB, PIK3CD, PIK3CG
Neuroendocrine disease or syndrome: GH1
Neuroendocrine neoplasm of lung: GHRL
Neuroendocrine tumor G2 (NET G2): ELK3, EPHB1, SLC6A2, TP53, APOBEC3B
Neuroendocrine tumor grade 1: HMGA1, MKI67, TP53, MIB1
Neuroendocrine tumor of pancreas: BRCA2, PALB2
Neuroepithelial, Perineurial, and Schwann Cell Neoplasm: EWSR1, RASL10A
Neurofibroma of subcutaneous tissue: NF1, FBLIM1, GOPC
Neurofibromatosis 1 and 2 (NF1 and NF2): CHEK2
Neurofibromatosis 3: NF1, NF2, SMARCB1, LZTR1, COQ6
Neurofibromatosis type 5: NF1
Neurofibromatosis, type 4, of Riccardi: NF1, NF2
Neurofibromatosis-Noonan syndrome: NF1, MAP2K2, PTPN11, RASA1
Neurogenic Thoracic Outlet Syndrome: PART1
Neurogenic Urinary Bladder, Atonic: CHRM2
Neurogenic Urinary Bladder, Spastic: CHRM2
Neurogenic Urinary Bladder, Uninhibited: CHRM2
Neurogenic bladder dysfunction: ADRB3, NGF, P2RX7, TAC1
Neurogenic pain: COX2, PTGS2, MTCO2P12
Neurogenic pulmonary edema: IFNG, IL10
Neurogenic tumour: CDKN2A, KIT, H3P10
Neuroglycopenia: GCG, INSR, SLC2A4
